# NAD-dependent protein depalmitoylase activity

Organism: Drosophila melanogaster
Source: Gene Ontology annotations
Aspect: molecular function
Evidence codes: IEA electronic annotation

Catalysis of the reaction: N6-octadecanoyl-L-lysyl-[protein] + NAD+ + H2O = octadecanoyl-ADP-D-ribose + L-lysyl-[protein] + nicotinamide.

Genes annotated directly (1):
- Sirt2 (Sirtuin 2): enables, IEA

Identifier: GO:0140774
Parent terms: is a acyltransferase activity, transferring groups other than amino-acyl groups
